# C16orf92

Organism: Homo sapiens
Source: miEAA, NPInter mature

microRNAs (15):
hsa-miR-874-3p, hsa-miR-514b-3p, hsa-miR-3144-3p, hsa-miR-516b-3p, hsa-miR-3181, hsa-miR-4308, hsa-miR-4311, hsa-miR-3192-5p, hsa-miR-30b-3p, hsa-miR-504-5p, hsa-miR-513c-5p, hsa-miR-548q, hsa-miR-4268, hsa-miR-516a-3p, hsa-miR-4292
